MMRN1 (Homo sapiens): relations recorded in MSigDB transcription factor motif sets

MMRN1 has its expression controlled by ETS2; ZEB1.